Gene set: positive regulation of neuron projection development (GO:0010976)
Species: Danio rerio
Database: FishEnrichr library GO Biological Process 2018
Set type: genes annotated to a Gene Ontology biological process

Genes (26):
adcyap1a, adcyap1b, camk1a, camk1b, chodl, pacsin1a, pacsin1b, plxna1a, plxna1b, plxna2, plxna3, plxna4, plxnb1a, plxnb1b, plxnb2a.1, plxnb2b, plxnb3, plxnc1, scarf1, si:ch211-127b11, si:dkey-183c2, tenm3, tenm4, twf1b, twf2,
twf2b
